15720813-Table1
Homo sapiens, Harmonizome dataset GeneSigDB Published Gene Signatures

Study: PMID:15720813
Link: http://genesigdb.org/genesigdb/signaturedetail.jsp?signatureId=15720813-Table1
Set type: PubMedID
Association: gene-PubMedID associations by PubMedID of publication reporting gene signature
Measurement: association by data aggregation

Genes (46):
- ABCC3 (ATP binding cassette subfamily C member 3)
- ABL1 (ABL proto-oncogene 1, non-receptor tyrosine kinase)
- ACAD11 (acyl-CoA dehydrogenase family member 11)
- AKAP12 (A-kinase anchoring protein 12)
- AP1G1 (adaptor related protein complex 1 subunit gamma 1)
- ARHGAP1 (Rho GTPase activating protein 1)
- CASP4 (caspase 4)
- CAV1 (caveolin 1)
- CD163 (CD163 molecule)
- CD68 (CD68 molecule)
- CEBPB (CCAAT enhancer binding protein beta)
- CKS2 (CDC28 protein kinase regulatory subunit 2)
- CLIC1 (CLIC family member 1)
- CMC4 (C-X9-C motif containing 4)
- DDX19A (DEAD-box helicase 19A)
- DENND2B (DENN domain containing 2B)
- DEPP1 (DEPP autophagy regulator 1)
- DNAJB1 (DnaJ heat shock protein family (Hsp40) member B1)
- DYRK3 (dual specificity tyrosine phosphorylation regulated kinase 3)
- EGR1 (early growth response 1)
- EYA2 (EYA transcriptional coactivator and phosphatase 2)
- HNRNPF (heterogeneous nuclear ribonucleoprotein F)
- IGFBP2 (insulin like growth factor binding protein 2)
- IGFBP5 (insulin like growth factor binding protein 5)
- IQGAP1 (IQ motif containing GTPase activating protein 1)
- JUNB (JunB proto-oncogene, AP-1 transcription factor subunit)
- MCM2 (minichromosome maintenance complex component 2)
- MNDA (myeloid cell nuclear differentiation antigen)
- MS4A1 (membrane spanning 4-domains A1)
- PIM1 (Pim-1 proto-oncogene, serine/threonine kinase)
- POSTN (periostin)
- PSIP1 (PC4 and SRSF1 interacting protein 1)
- PTGER4 (prostaglandin E receptor 4)
- RGS16 (regulator of G protein signaling 16)
- SERPINB2 (serpin family B member 2)
- SERPINH1 (serpin family H member 1)
- SRPX (sushi repeat containing protein X-linked)
- ST14 (ST14 transmembrane serine protease matriptase)
- TK2 (thymidine kinase 2)
- TNC (tenascin C)
- TP53I3 (tumor protein p53 inducible protein 3)
- TPD52 (tumor protein D52)
- UBD (ubiquitin like modifier D)
- VCAM1 (vascular cell adhesion molecule 1)
- VEGFA (vascular endothelial growth factor A)
- ZMYM6 (zinc finger MYM-type containing 6)
